aspartylglucosaminuria
Caenorhabditis elegans, Alliance of Genome Resources disease annotations

A lysosomal storage disease that is characterized by delayed speech at 2-3 years of age, has material basis in mutations in the AGA gene that result in the absence or shortage of the aspartylglucosaminidase enzyme in lysosomes, preventing the normal breakdown of glycoproteins.

Identifier: DOID:0050461
Synonyms: AGA deficiencies; AGA deficiency; AGU; aspartylglucosamidase (AGA) deficiency; aspartylglucosamidase deficiencies; aspartylglucosamidase deficiency
Parent terms: is a lysosomal storage disease
Evidence codes: IEA electronic annotation

Associated genes (1):
- R04B3.2 (Glycosylasparaginase beta chain): implicated via orthology, IEA based on AGA (Hsa), Aga (Mmu)
